HOXA10-AS (Homo sapiens): relations recorded in curated interaction databases

HOXA10-AS interacts with TRIM25 (BioGRID) [PMID 29117863].